hsa-miR-34a-5p (part 5 of 6)
Homo sapiens, DIANA-TarBase v9

Targets supported by HITS-CLIP, PAR-CLIP, continued:
PCNX4, STX12, RELCH, MGA, PPIL1, MNAT1, NAP1L4, SACK1F, CUTA, LIMS1, VPS41, DHX30, VPS29, CNP, NCKAP5L, PAK6, USP28, SIRAL1, PGGT1B, UBR4, EIF4H, DDR1, TARBP2, RBM19, MYL6,
LRR1, PSMD11, CLU, DDX47, PTGFRN, TNFRSF21, TATDN2, CPSF1, WWC1, PRR7, SLC11A2, NOL11, TMEM65, ADCY9, CSGALNACT2, FAM131A, SEC62, DLG3, PPP1R35, ZC3H8, BSG, DACT3, MAP1S, PSMA1, ZRANB1,
NUPR1, PIP4K2C, GPC4, ELL3, SNAPC4, BTG3, SLC25A14, PGM1, ALG12, METTL17, ARFGAP2, CSTF2T, PCSK5, SALL2, LNX1, LINGO2, RBMS1, TARS1, TXLNA, GPATCH11, MRPL15, USP21, TIGAR, TRAF5, ILK,
AGA, CDC45, UNC13A, CRYZ, ZNF644, BUD23, SHANK3, CHCHD3, AHSA1, CHRM1, RSRC2, ENSG00000251357, ANKMY2, RTKN, ZNF766, PI4KA, EIF2A, LPP, SYAP1, BSDC1, RNF14, CCNY, SRSF8, HPCAL4, FASTKD3,
NEDD4L, AFDN, ADORA1, HOXA5, PLXNA1, RNF4, RBM15B, ZNF526, CHD3, SMIM14, PBXIP1, CYFIP2, CALM1, HSPE1, SRCAP, MCC, KCNC1, CKAP2L, GNB5, RFX3, SLC38A9, CTCF, COPG2, SRRT, ADCY3,
SLC52A2, MAML3, GGA1, TNK2, MGAT1, KCTD13, BTF3, SLC43A2, PAFAH2, PIK3CB, TSC22D3, DHX38, BMPR1A, FOXF2, FAM193A, KIF26A, PTGES2, MKNK1, KIF1A, RFX7, LACTB, BTBD3, SNRPB, SMARCAD1, ZBTB18,
KATNAL1, ZFP64, SDK2, RPL36, MORF4L2, GAR1, ANKH, PHF14, STEAP4, TFAP2C, FMR1, EVPL, LRRC3, MRPL50, RGL2, KMT5B, ARK2C, XRN1, ACOT11, ESRP2, UTP25, ZNF138, WDR47, TARS2, SERINC3,
BCL11B, NPTX2, CHST10, KATNA1, TRIO, ANXA2, TRIM28, SLC25A3, PLP2, CD9, TRUB2, CLIP1, EGLN2, IFT46, P4HA1, SKIC8, DBT, EMP3, AGR2, PLXNA3, H2BC18, ROBO1, FZD3, AXIN1, HLA-E,
H4C1, ERCC6, MRPL57, CST3, SMS, OSMR, ELAPOR2, TTF1, CCDC71L, PRNP, TP53BP1, PTPN14, SOX8, WDFY3, TRIM26, PRDM15, BTRC, KBTBD8, PACSIN3, SMPD4, ATXN2, MBTD1, TUBG1, SMG1, KLHL22,
MFGE8, TFR2, CYLD, ATP7B, METTL6, RGS3, POLR3A, GALK1, ZBTB47, DNAJC30, CALM3, CHM, F11R, KIAA1549, TTBK2, LMX1B, PI4K2A, ESF1, ENSG00000284292, STX6, SMC5, HADH, SNX3, CACNA1F, PLAA,
SKP1, MPZL1, STAU2, CCHCR1, GTF3C4, TRAIP, PLTP, AP1S1, DMAP1, HSP90AA1, CCT2, KISS1R, SLC20A1, ANXA1, SERPINB9, PELP1, PYURF, BTF3L4, ACBD6, SFMBT1, PGAM5, SMIM15, MFSD2A, NES, PNP,
CYB5D2, ANAPC2, FNIP2, GLB1, GALNT18, MINPP1, POLR3E, CRCP, FASTKD5, SHISA5, MAP3K2, PCDHA9, PPHLN1, TRMT61B, HELZ, BACH2, FIP1L1, GOLGA2, RPL13A, SHOC2, MRPL33, ZC3H10, BHLHE22, RNF20, ATP11A,
UQCRC2, UBQLN2, LAMTOR3, USF3, ADAT3, FZD6, TMEM39A, BECN1, ITIH4, TGFBRAP1, PPARD, SLC22A23, PPP4R2, CD300A, CRIM1, KIDINS220, CPNE3, AMOTL1, CASD1, GAN, SULT4A1, XRN2, COL2A1, DRAP1, ICE1,
ARPC1A, TRPS1, PA2G4, BCL2L11, ZNF770, TCP11L2, CBX6, SENP3, SP8, CLPB, ZBED1, TRRAP, PPM1F, LAS1L, ADRA2C, ZNF607, ALDH5A1, EEF1D, LIPE, STARD3, SYNDIG1L, HMBOX1, SKIDA1, PSMD1, ERAP1,
TOR4A, SNRPD2, GRWD1, HAUS2, ELMO1, LTBP3, LENG8, CDK9, USP9X, C19orf12, ARHGAP30, TMPRSS3, ARAP2, LMTK3, RFC4, MCOLN1, MRPL38, SMG7, ATP5PB, PPAN-P2RY11, NUMB, ATP5MC1, PTPRD, FHIP2B, ZNF296,
ZNF365, COX10, TMEM14A, DUS1L, RAP2C, MX2, PLEKHH1, PODN, SIK2, POLR3D, PLEKHG3, WDR6, DHX57, SLU7, CRYBG3, DENND5B, GABRB1, RPS14, KMT5C, SP1, ZYG11A, NEB, NBEAL2, MTNAP1, PGRMC2,
ERI2, BRD3OS, PTPN9, C1QBP, DDHD1, SIN3A, TSTD2, RIC8A, HIPK3, HR, DENND5A, EIF1, ZMAT2, ZNF468, NOP56, SMARCD1, ADAMTS4, RBM12B, SCN8A, SH3PXD2B, TSPAN9, RNF170, CLIC6, ZNF740, DYRK2,
ZMIZ1, INO80E, UCK2, PAPSS1, RALGAPB, CCT5, WAPL, CDH22, TTLL11, SATB2, ACE, NAA38, HNRNPC, WDR3, P2RY11, MTLN, RNF214, SAMD9, CTPS2, TTC39C, WIPF2, MTX1, ARL4D, BUB3, CALU,
PLBD2, UGGT1, NUP62, PRPF8, TCF4, RBM3, DDI2, SLC4A3, SORBS2, ING2, PPP2R2A, TMEM167A, ABHD14B, ITGA2, MYO15B, TXN2, COPZ1, ZNF628, SLC9B2, KIF24, FASTKD4, UBE2M, DCLRE1C, HMOX1, KCNN4,
TXLNG, MPND, BANF1, CAPRIN1, AKAP9, AMMECR1L, HDAC2, HAT1, ATP13A2, RMC1, SPECC1, PCOLCE, ATOSA, PIGX, TMEM225B, TLK1, PREP, SNX8, SPIDR, POLQ, BBS12, HAX1, GYS1, SSRP1, CSNK1D,
KIAA1191, EPB41, HNF1B, ZBTB37, FBXW5, GREB1L, ETFB, PTPMT1, RPL5, EGFL7, PREPL, ARHGEF10, TTC9, LAMTOR4, HSPB1, CYTH2, TASP1, NOA1, KLF6, RNF34, MLH3, RASAL3, FDFT1, SPATA2, TBC1D9B,
RFK, MRPL43, PDK4, ZNF514, PDE4A, SLC35E3, MARF1, CSTPP1, TIMELESS, AUP1, ETV1, TMEM130, LAMA5, ACTN1, PFN1, ZNF263, RCC2, GTF2A1, BCL6, RMND1, WDFY2, SPOP, MED15, GABRA2, CNTNAP1,
BYSL, TENT4B, POP7, UBXN1, DLG5, AGL, SCRN1, TSEN34, SNX18, ENTPD6, MON1A, USP11, USP34, MPDU1, CAPZA1, TLNRD1, XPNPEP2, UST, CARM1, DDX41, SLC30A4, PHAX, EEF2, WEE1, CPSF2,
IL2RB, ZMYM4, CCDC59, SUGP2, ZNF460, HSDL2, MRPS17, CILK1, MEIS3, PTPRC, AP4B1, KDM3A, TAP1, ZKSCAN5, PCMT1, HSPH1, RHBDD1, SPAG1, AFTPH, RXRB, SNAP91, TNS1, KRT19, GCN1, PLIN5,
GRAMD1A, SLC38A5, UBXN7, TPT1, LOC112694756, RGPD3, AMPD2, TASOR, ITPR3, AKAP8, ARRDC2, NFYA, PPP1R3B, ZNF480, MSANTD7, C19orf25, NLGN4X, USP13, EIF3D, IFI30, IRF8, ASPH, BEND3, VIRMA, CDK5RAP2,
CLEC2D, USP37, CPNE1, NSA2, FAM168A, MARVELD1, RHOBTB2, MRPL39, MAP4K4, SNN, WDR53, ITGB4, GPR27, MBNL2, YES1, COX6C, THUMPD3, SLC25A23, HIP1R, SPRTN, DDX3X, KTN1, EZR, TSPOAP1, ETS2,
DLL4, MED24, SOX11, DUOX1, LRRFIP1, ELL, H2BC4, DLGAP1, DAPK3, TRABD, NR3C1, MVB12B, PPM1D, CCDC71, FIBCD1, C6orf132, ARNT, FAM171B, CLEC16A, HCFC2, LAMTOR1, CLSTN2, ARHGAP21, RNF207, TTC21A,
PES1, RECQL5, INTU, SH2B2, NCK2, COA4, RETREG2, POLE3, DLAT, LSS, ZNF43, NLGN1, ZCCHC24, CIAO2B, NQO2, SUPT16H, PGD, GDAP1, ENSG00000249209, GRIK5, DNHD1, DPYD, FNTB, LDB1, MPV17,
CDR2L, EIF3H, UNKL, TMEM135, TOP3B, MAVS, SMC1A, CTC1, ENSG00000286268, GUK1, NDUFB11, SH3GLB1, APLP1, CDC37L1, GGPS1, ZNF17, TCOF1, TYK2, QARS1, METTL14, TLE5, B4GALNT3, COL27A1, NDUFS1, SLC39A4,
KRT18, ENSG00000258674, PNPLA2, RASL10B, SLC38A2, GLE1, UCHL5, SRMS, KYAT1, ASCC3, CCNL2, WTIP, PRICKLE1, POLR2B, NDUFB9, SYTL4, TIMMDC1, PRRC1, GSK3A, LZIC, ASB13, ZNF408, PTPN3, GPBP1L1, ANKRD9,
ANKRD27, MYBBP1A, IQSEC1, CENPQ, MTF1, TSPYL2, RNPEPL1, RAB6D, PHF8, ARMCX6, TEX30, SND1, TRIP6, ANKLE2, PHC3, STX3, ENSG00000285253, ZC3HAV1L, PDIA3, TRIB1, KCNN2, BAX, PRPF3, CTTN, LATS2,
GPATCH8, KCNQ2, FAABTP, ZNF180, ZNF672, MTRR, BCOR, RAP1GAP2, ZNF280D, TNIP2, TCF12, HADHA, BPNT1, HLA-F, SMIM3, TOR3A, CDC42BPA, USF2, AKAP11, SLC9A3, RPS6KA4, ERBB3, CALHM2, DEDD2, PPL,
LIPA, FKBP10, IMPA1, ZNF385B, CNPY3, PRDX5, UBQLN1, PTPN13, SV2C, PRMT5, MRI1, SLC39A6, BANP, DIP2C, TLR6, JAZF1, SUMO1, DDX19A, ZNF431, MBD2, FAM193B, MPRIP, LAGE3, NSUN4, RYR3,
ALKBH8, PPP1CC, ALDH2, CHMP1B, ATP5MJ, NDUFAF4, CDC25B, EXT2, PSME3IP1, C5orf24, GFPT2, RUNDC1, ZNF728, BAMBI, KANK2, GALNT6, SPTBN1, IPO5, HES6, EHBP1L1, NPC1, CSPP1, TRMT10A, MAP2K6, FKTN,
LRRTM2, RPS25, GPI, NBPF12, AP3M1, LUC7L3, RHOA, PGP, TET3, TXNRD1, FAM217B, STXBP4, TUBGCP4, JUND, DDX60, ISOC2, UQCRC1, ZNF777, SLC9D1, LTBP1, CTBP2, C1orf115, DLST, CACUL1, FKBP5,
SUMO2, C5orf15, CDV3, RNF19A, PABPC4, CGN, IVNS1ABP, NTN1, SSU72, PPP2R5D, RPS9, PLXNB3, THOC2, ESD, OLA1, SBK1, VTI1A, CNN2, SH3BGRL3, PSMD2, ARRB2, TNPO1, SORT1, ZNF445, TUFM,
SUB1, JUP, BAG5, GPATCH3, BTBD1, FRMD8, CHTF18, FHIP1B, SH3GLB2, COPS8, HECTD4, MAPDA, DUS2, MROH6, STARD9, KLF2, NDUFS8, GAS6, KANSL3, TRMT2A, SACK1G, TTYH1, FBXO38, PHLDA3, RARS1,
LDLR, WWP2, THADA, MTREX, ABR, FZD4, IARS1, SLC41A2, FBXL15, TADA1, S100PBP, APOBEC3C, CXADR, MDK, SYDE1, FAM91A1, CHCHD7, DLGAP4, WRAP53, FANCE, ADIPOR1, EME2, SYT7, RRP15, ALDH16A1,
EXPH5, CTNNBL1, PSMB6, RAB5IF, ELP1, MAN1A1, CADPS, MYCL, PSMB9, PER3, TRAPPC2, TMEM131, AP1G1, MINDY2, CHUK, OSBPL11, OSBP, RPLP1, LIFR, RBM39, HNRNPR, RRS1, SPPL2B, BICD1, WDR24,
ABCD3, CHEK2, MEX3B, PTGR3, MCL1, ASNSD1, KRT8, RBMX2, G6PC3, ERC1, SHB, MXD1, FAM174C, IGFBP5, SLC10A4, ZFHX2, HMGXB4, ZNF669, TSC22D1, FAM234A, NPEPPS, NRROS, MAU2, MRPS27, TBC1D16,
PRLR, QTMAN, PIN1, HIVEP2, FGF11, ZSCAN29, WRNIP1, PAK5, GNB1L, GPAA1, PAIP2, FBXO48, BTBD7, CDC25C, WDR19, GIGYF1, HCN4, ZBTB2, DPYSL2, NCLN, PER1, PTN, XPC, GPRIN3, KHDC4,
NKX3-1, METRN, CC2D2A, TMEM222, MAP2K4, MYORG, ZNF549, ZBTB7A, ATP8B3, ANXA7, KGD4, TMEM50A, LAMP5, PSMD4, POLR3B, QRICH1, HKDC1, ZNF780B, NUP85, NTNG1, EIF3I, EFNA3, TPD52L2, MRPL19, PPWD1,
CTTNBP2, SOS1, L3MBTL1, RIMS2, ECHDC1, RETREG3, YLPM1, NCOA3, NUS1, GAPDH, DDIAS, KCNK3, GP1BB, PSMD13, FBXL16, DDX49, PTGS1, COX5A, PSMB3, DYNLRB1, CDCA2, MRRF, TNKS, NELL2, RNF121,
HSPG2, NECAP1, MT-ND3, FBXO45, FICD, ITCH, DHCR24, FANCM, BUD13, MFAP1, PTPN1, GPR180, ZBTB35, CHD4, ANOS1, CCDC57, USP40, ANO1, FUCA2, RRP7A, MPHOSPH8, USP20, SPATA13, NRXN3, PIK3C2B,
SNX1, DCP2, SEC13, SYT12, LETM1, TMEM168, IRF2, FBXO7, GADD45GIP1, WRAP73, SSX2IP, DNAAF5, TTYH2, LRRC24, SPATA7, SRGAP3, PEX14, AGAP1, COMMD5, UBXN4, CNOT12, SEC24A, TNFAIP8, ADPRS, FADS2,
OGFOD2, EIF5, OAZ2, RNASEH2A, RRM1, MKRN2, CELSR1, TPI1, GRB10, DAB2IP, EPRS1, ARLN, OAZ1, WASF2, LAMA2, STAU1, PDE1A, FLAD1, MB21D2, PDE3B, ZNF430, SELPLG, GLYR1, MYCN, TMEM198,
CCDC12, IKZF3, USP24, ARHGAP20, ADAMTS14, ENTPD7, FAM161B, SWAP70, GATA2, KSR2, GOT1, ZSWIM8, STAM2, HEXA, ATG3, SNRNP25, INTS1, EPG5, ZNF106, DMXL1, HNRNPA2B1, TMEM9, SLC30A9, TPM3, NAPB,
PRR12, CELSR2, TMEM209, PAQR6, NSD3, DDHD2, ARMC7, SLX1A, NOC4L, PSME4, NLK, DCP1A, CYP7B1, TMEM242, SLC39A3, BOK, NRG3, GTPBP2, DNAJC5, MGRN1, VWA7, PDXDC1, TCFL5, GNA13, ZNF574,
IARS2, ALDH4A1, NPR1, NPAS2, MRTFB, NEK10, CDK19, SGO1, LAMA3, RBBP7, KDM5A, CIAO2A, DYNC1H1, ADAM8, ST14, GYG1, EDIL3, MATCAP1, CBLB, AGPAT5, UBA6, ABLIM1, HFE, EPHB1, GCNT4,
FXR2, GBA2, UBFD1, STK10, ACSF3, ATXN7L3, LRRC1, ATP9A, TMEM203, EHD1, NAA10, FRYL, CHCHD5, NDUFA6, SNX13, C1GALT1, CWC22, CDK7, TSPAN5, GTPBP4, SGO2, TEF, SHPK, MTSS2, LVRN,
CCT6A, ABHD10, RPA2, PAN3, NUSAP1, RPL37, TRAF3, ZBTB34, KIF13B, PRXL2B, AP2A1, UBE2C, CDK10, DNPEP, RTF1, IRF9, CUL3, TMEM229B, CREBL2, HEYL, MAPKAPK5, RPL8, SMOC1, KAT8, ISG20L2,
TBCEL, PCDHB11, C5orf34, GLCCI1, H4C5, DLX1, LANCL1, EFHD1, POFUT1, KYNU, BTBD6, TENM4, PCYT2, CPEB3, GHITM, PSMA5, CLK3, RFC1, MYH10, KRAS, CHD1L, HIGD2A, TAB1, NCOA4, HSP90B1,
SEC24B, HNRNPLL, GEMIN4, TMOD3, DPP9, MAGI3, PAQR3, MSRB2, RIC3, MRPS12, ALG2, SEC23A, ATL1, ENSG00000270299, TFAP4, PRPS1, PDCD6, ST3GAL1, PSMF1, COX8A, CORO7, H2AC16, ARHGAP11A, PKNOX1, GTF3C1,
IKZF2, EML3, ACTR1B, ZBTB10, KIF22, OBSL1, SMIM7, RC3H1, SLIRP, FNIP1, AR, RYBP, ZNF219, ZNF446, UQCRB, KBTBD6, FKBP1C, FAR1, COPB1, PIBF1, ORC2, RAPGEF5, DDX3Y, PI4K2B, CKB,
LYPLA2, PITX2, SAP18, MIOS, SAPCD2, POMGNT2, SARS2, CAPS, NACA, SPART, ATXN1, SUMF1, KANSL1L, TNFRSF19, MRPL22, CLK1, RGS5, HSPA4L, RYR1, POGLUT3, PHOSPHO1, GALNT10, TIMM50, SMN1, PSMB4,
PLXNA2, CCT3, UGP2, LRCH4, FARSB, VPS39, CREB5, MARCKSL1, GPR156, SESN3, HDX, LGALS1, CNOT1, RYR2, PPP1CB, RCC1L, ASB8, NACC2, PROCR, SMCR8, HIC1, LEMD2, ARID5A, GSPT1, ADCY2,
MYO18A, NBEAL1, LIG3, ZNF516, HAPSTR1, KDM1B, CFLAR, TP53BP2, TFAM, ANKRD33B, ASB6, MID1, ARHGAP17, IRF2BP2, DHTKD1, SNX2, UQCR11, LMO3, SETD5, SLC16A13, HEBP2, WBP1L, PLD6, MGMT, TSPYL4,
B4GALNT4, TNR, RGS1, CRYZL1, PTPN23, L1CAM, SPRED1, LRPAP1, FOXO1, PROSER3, TMX2, ZNF646, DNM3, SRGAP1, ALDH1A3, WDR44, TAF1L, EDC4, CASC3, KCNH8, TCAF2, NPFFR2, LPAR1, B2M, GPR83,
APOOL, GID4, VAPB, EIF4A3, XPO6, TTC39A, BROX, RPS8, ZNHIT2, NCBP2, CNDP2, FAM117A, KBTBD2, EEF1A1, FAAP100, TMED5, MAP3K7, SRGAP2, ZFAND5, NHSL2, GAK, VKORC1, AHNAK, PLS3, CAMTA1,
AP3B1, FAM89A, BAIAP3, LY75, SUPT6H, NME1-NME2, COX5B, H2BC11, PIGS, PLCG2, PRPF6, KTI12, ZBTB33, BTBD2, SET, IFI6, LRFN3, TCF7L2, ME1, COG8, ERN1, RHOB, CD47, NHLRC3, RPAIN,
GSN, PTPRJ, ZFPM1, PDSS2, CEP131, ABCB8, PPM1K, SBNO2, MEX3A, STIP1, ATP6V1C1, CALCOCO1, NISCH, DNAJC18, ILF2, SLC66A2, DOCK3, HIPK1, CFAP97, SETMAR, UBLCP1, FAM8A1, APOL2, SYNE1, TRNP1,
ZFP3, CABIN1, DYNLL1, PTPRO, TMEM219, TRMT5, KAT2A, CACNB2, ATL2, PUS3, FAM120B, APBB1IP, DCAF12, NPDC1, PRKRA, SNTB1, PBRM1, OTUD5, POLRMT, NICOL1, RPS27A, B4GALT7, CNOT2, DST, CHST3,
SCML1, ZNF85, PCDHGA10, PDLIM4, YARS1, HPS6, DDX5, ANKRD12, NARS2, MAML2, APPBP2, SLC15A4, MAP4K2, NUDT5, SLC71A2, ARID2, PEG3, PDHA1, USP8, PIGA, CDH6, EGR3, TENT4A, APLP2, CDC50A,
CDK2, KCNC2, FAM124B, HSPA1L, ADGRL2, AUTS2, TIMCC, RCBTB1, DDOST, PEDS1, RBMS3, PHF2, TNFSF4, VBP1, ZNF562, ERGIC3, HEG1, KLF10, CBX3, TMEM185B, JAGN1, GOLPH3, CSRNP3, PIGN, SMTN,
LRRC47, FBXL8, ENC1, HECA, RAI14, GFM2, AGFG1, FOSL2, RPL22L1, NUMA1, PALD1, SNAP29, YWHAB, EIF4G3, RBBP6, RAB4B, SREBF1, TRIM5, LRRC20, CERK, MCU, NDUFV1, ATP6V1F, ZFYVE16, NCOA5,
SH3BP5L, BICC1, SUPT5H, TSNARE1, ZNF579, IRS4, TSC1, GTPBP3, MOSPD2, MTMR4, PTTG1IP, CDK13, TENT5B, PGAP2, ARFGAP1, OTUB1, COL7A1, CNNM2, CEP295, DHX16, C11orf24, RCOR1, SYK, ELAVL2, NCKAP5,
DNAJC13, ECT2, FSTL5, BCL11A, SCAMP3, CERCAM, SNX27, TMX1, MGAT5, COL6A3, BET1L, BPTF, CD164, AMFR, OSBPL9, VARS1, TRAF6, ADAM9, HMGB2, PKD1, RECQL4, ANO8, HSPA4, TRAPPC5, OLFML1,
EML4, ALDOC, IL17RD, PHF13, NSF, ITM2C, RAB3GAP2, BRMS1, KHSRP, KHDRBS3, RMDN3, HILPDA, SRRM1, BAZ1B, C19orf47, TSSC4, TMEM170A, NRM, DARS1, RUNX2, TRA2A, ENSG00000250644, XPO7, RGPD5, TECPR2,
SEC23IP, LRRC57, CHCHD2, NHS, UCHL3, ANKRD17, BZW2, TTI1, NCAPD3, ZNF567, GOLGB1, PLEKHF2, CYP2U1, CTR9, CDC42BPG, RORA, NOP2, RFFL, FLII, MYO9A, ZMYM1, RFWD3, PTCD2, ABCD2, CELF1,
H2BC17, ALDH3B2, SFT2D2, CSNK2A3, HNRNPF, CPT2, ZCCHC7, NCKIPSD, RIMOC1, SEPTIN11, EIF2B2, COQ3, LAPTM5, FDPS, GALNTL6, POLR2G, FBXO31, INO80D, LRIG2, USP54, ZFC3H1, PPP3CA, XPR1, ADD3, ARMC1,
ATG13, SMN2, UHMK1, VCAN, FBXL20, MRPL9, BCAS3, RBM27, PGAP6, RBM18, KITLG, TCF25, ZKSCAN2, SNX6, LARP1, EPN1, KIF14, KHNYN, POLR2H, FSTL1, PRICKLE3, TAF8, CLPP, KCNH3, FOXJ3,
SMUG1, TRIM44, SYNPO, PLEKHA6, VWDE, FAM135A, INHBB, IRF4, SF3A3, FZD5, CEP97, ACTN2, LMTK2, WDR1, ELP3, PPP2R5A, DENND4A, TMEM144, SNX29, TRIM41, DAPK1, CHST14, HDIP1, FUNDC1, THOC5,
AKAP12, KIF1C, ZNF566, RAB5B, NOC3L, CBARP, GATC, SIK1, CNTNAP2, DHX33, KRR1, NDST2, CSMD3, RTN4RL2, BTBD9, SSH3, NDUFAF3, FLYWCH1, SMAP1, RCSD1, HS6ST2, SRGN, ACTR3, BCR, RECQL,
ZMAT5, BNIP2, ADRB3, HS3ST1, SESN1, ATP5F1A, EIF3F, TMF1, RBM25, PHLPP1, METTL25, CIPC, CHST15, ADGRG6, DHRS7, ADAR, CCDC9, EDF1, SPIRE1, RANBP2, TSC22D2, ENSG00000260272, DVL1, BLOC1S2, UBE3B,
TCERG1, ZUP1, VASH1, OSBPL3, NDUFA10, HOXA7, SLCO5A1, PLAG1, STEAP2, ZNF721, INTS2, DNAJB14, RHOD, CIITA, LIN7C, ZBTB5, RAB3GAP1, AEN, PIP4K2B, MYO5C, MAP7D2, RBM48, COPA, CSK, LRRC8B,
MRPL4, CDK11A, SIK3, PRPF38A, ATP12A, CBR1, RAB7A, SPR, ZBTB39, KLF9, FBN2, USP31, LRRC42, EYA3, NPM1, UBE3C, SLC30A7, GATAD1, PHF12, DPF2, NLRP1, WDR18, GNB4, KIAA1671, SPTY2D1,
IFT70A, TMEM63A, PRR36, TENM3, RALBP1, EVI2B, PNN, MRPS33, DNAJA2, PPP1R2, COL6A2, SLC30A1, MAZ, ADAM11, INTS6, RPL32, NANS, PPIF, BLTP1, GLRX, RBM10, GTF2H4, MKLN1, CLDND1, NSD1,
FBLIM1, ZCCHC2, NOL8, ZFYVE21, ING1, TADA2B, MAPKBP1, APC, ATP8B2, CLIP2, FNBP1, HDAC3, TNRC6B, RPS6KC1, PRPF40A, MYLIP, PSMD6, NAT10, SETX, REEP5, CAPZB, VPS13A, REEP4, SIM2, SPATS2L,
ABCE1, CD99, CD302, CDH18, TRUB1, HOXA3, DAP3, MID1IP1, NR2C2, ANAPC16, PPP1R9B, KLHL9, FRK, HIC2, SGCB, CCDC163, ZNF595, CBFA2T2, TLCD5, ZFYVE1, TBX6, TJAP1, NCOA6, POLR2C, FHDC1,
RASAL2, TNFSF9, BTNL9, OGFR, PANK4, MSI1, MTARC1, OGT, SPTBN4, IER3IP1, SART1, PRKAG1, CLCN7, NMT2, KLHL2, SMURF1, NRDE2, S1PR3, TAF1, CCDC18, HSPBP1, MMP14, VWA8, TMED3, ZBTB24,
ABL1, TACC3, MED12L, ERCC3, PIKFYVE, DCTD, ERLEC1, STAT6, YIPF3, BBS7, RASSF3, CA11, MOCS1, KIF5B, CA12, ZNF266, FERRY3, DNTTIP2, RANGAP1, ATP6V1A, ARHGEF19, PLK2, SLC6A8, FOXK2, GRIN1,
ZDHHC5, CDC42BPB, SF3B2, ZSCAN25, LPAR2, STON2, CCNT2, STAT1, PHF10, CDKN1A, ASPHD1, LRRN4CL, NFAT5, ALKBH7, VAMP8, MTA3, RAB3B, CHAF1B, DLGAP2, VEZT, MARS2, PPFIBP2, FEZ2, PPM1L, TMBIM4,
AP2M1, ATP1B1, PTGR1, CLN8, RANBP6, IFIH1, SPRED2, SEC14L5, E2F4, EIF4G2, GNPNAT1, OSBPL8, ABTB3, IL6ST, N4BP3, OPHN1, CCDC126, BRPF1, KLHL29, ENSG00000251537, DEGS1, PHF20L1, RPL4, MUC16, TAOK3,
RTN3, RANBP17, IMP3, UQCC3, MAPK8IP2, RPS6KB1, CTU2, KATNB1, KIF3B, ACADSB, DNAH7, RPS6KA5, ETF1, ADGRB1, SMG6, P3H4, BCL2L2, COMMD10, CCDC186, NOP14, RPL7, KRIT1, IGFLR1, SLC46A1, FNBP4,
VMA21, LEPROT, SPPL2A, CYB5R4, NDUFC2, SUDS3, SCAF8, ZFTA, LOC128125822, EMG1, ACACB, RCC1, TMTC2, MPZL3, GNL3L, RBM5, PPIB, HOXC8, PIK3C3, MED1, SOAT1, ADH5, CCDC47, VLDLR, OSGEP,
PM20D2, SRFBP1, TMTC1, EXOC5, MATN3, PPP1R3D, BEX3, SEMA7A, RNF41, ENSG00000283765, SPRING1, SEPTIN9, ASXL2, PPFIA3, JADE1, APAF1, RNF126, MYCBP2, DNAJC24, SPINDOC, ROCK2, CSNK2A1, ZNF200, BAG4, SMC2,
ATP11B, FBN1, RPL13, CNOT8, WDR75, UPF3A, OSGIN2, ITPK1, SACS, B3GALT5, ADRB1, NPR3, RBM4, ZNF410, ZNF598, EDRF1, LSM14A, SAMD8, AVIL, NRBP1, OAT, SPTLC1, DNAJC6, TCTN2, GTF2IRD1,
AKT3, UVRAG, SYNPO2, GATAD2A, MAPKAPK2, IQCH, CLTB, TRIAP1, H2BC3, LRP5, GNG5, WDR74, TIMM44, SESTD1, MICB, RNPS1, MVP, GOLM1, PCNX1, COL4A5, PRKCE, FARSA, ATP5PF, WDR55, AKIP1,
SELENOK, INPPL1, ATXN3, EIF1B, BRIX1, GTF3C5, BAG2, UBAP2, MICAL3, ZNF492, RPS6KA3, NOAZFP, BMPR2, SLC12A6, ZNF585B, ANO6, DROSHA, USP18, RAB23, IDS, NARS1, SLC25A5, TBC1D4, SP110, SPG11,
RNH1, ZNF654, BBX, CPNE8, PIGG, PIAS1, EIF2S1, OTUD7B, FDX1, TMCO6, CDK2AP1, VIPAS39, NUDT14, XPNPEP3, CAPN15, TRPM6, MTX3, URB1, OLR1, MAN1A2, LRRC37B, B3GNT2, PSMG2, POLR1B, GAB2,
STIMATE, FAM20C, SHISA9, MYO1B, GABBR1, ZWINT, ZNF503, GUSB, CMPK2, ALDH9A1, NEK9, LRCH1, SALL4, MIER3, TSG101, CAMSAP1, PLEKHA7, SLC11A1, TMCC2, GALNT9, POU2F2, IGSF1, MAP1LC3B2, PSMC5, ARIH2,
HMOX2, CTPS1, CDC123, AARS2, MDM2, CNEP1R1, XRCC5, SCARA3, JKAMP, CAMSAP3, QKI, WNT3A, PTPRQ, CHMP4B, ALDH1B1, HSDL1, RELT, UBR5, SEPTIN5, TBC1D12, UBE2N, KRT7, ISY1, EIF4B, EIF3K,
STYX, PHF1, GTF2H3, RAPGEF6, TSNAX, LAP3, PSMB1, CDIPT, UBTF, PTPA, GSTO2, LSG1, AAMP, ITGAL, MED12, CBX4, IFITM2, ACSL3, NCAPH2, PLIN2, PRCP, RNMT, TPCN1, SNX10, TMEM115,
SNX19, RNF113A, FUBP3, PEX6, CTU1, KCNMA1, INTS10, SCO2, NUP153, TBL2, PSMA3, DGKH, RADX, GCLM, EFNA2, PSMC2, PHLDB1, SIRAL2, ANP32B, KDM2A, EPPK1, RRP12, PTBP1, PLCB3, C2orf68,
SH3BP4, EIF3A, TMEM170B, DHX29, TEX2, KATNIP, TRA2B, NNT, WDR36, PDCD5, PUS7L, CSNK1G2, PEX26, ADRM1, AKAP13, YIPF4, AP5S1, GFOD1, NBEA, MAP4K5, STEEP1, TSPAN6, GTF2B, SLC43A3, CEP170B,
CEP164, DESI2, HAUS8, MRPS9, RETSAT, SOWAHC, PARD6B, ACER2, HYAL2, PLD1, SLC4A5, TAF10, BCAT2, C3, AIRIM, VPS26A, KPNA1, ZNF274, OTUD1, SYNE3, MRPS5, DENND4B, ADSS2, RPS3, ANKRD13A,
RAB8A, KLHL24, RITA1, TBC1D1, SMIM10L1, PVR, MRPS22, WDR5, SAMM50, IFI16, SRI, ABI1, RNF229, COPB2, CUL1, RERE, PHAF1, FA2H, PPT1, ZNF844, DIAPH3, ARHGAP39, IKBKB, ST8SIA2, TBKBP1,
GET4, U2SURP, SCAF1, FHIP2A, COPS4, SNRPC, NRXN1, RIOX2, PPARGC1B, ARHGEF7, PWP1, EDNRB, ATP6V0D1, C8orf76, MAGED2, GIPC1, VPS18, TUBGCP6, TRAM1, TYW1, AFF4, PDIA4, MACIR, ZMAT3, GNAZ,
MGST2, TASOR2, PURG, ANKHD1-EIF4EBP3, EIF3CL, SGMS2, TACC2, RREB1, CLP1, SKIL, DNAH6, PCF11, UNC45A, SETDB1, PPP6R1, RSL24D1, ZNF324, CHORDC1, DTD1, HNRNPA3, TNRC18, KIAA1217, SECISBP2L, LGALSL, SELENOI,
TMEM259, PDLIM5, SGSM3, PCSK1N, SLIT2, CNOT7, AATF, GPNMB, SLC25A28, EPB41L4B, GSDMD, TGS1, EID1, ZSCAN20, NT5C2, PSMB8, NAA15, CHSY1, VPS50, EIPR1, XPO1, DENND4C, TEP1, GALNT11, COPG1,
PPP4R3B, FBXO2, CCNJ, PARP12, BCL9L, GRIN2C, HERC2, IMMT, TOP2B, SAE1, OTULIN, OGA, NUP54, ISYNA1, ZNF254, ABHD5, PSMA2, CDK8, HOMER1, CXXC1, PIGO, UTP15, WWC2, CS, SDHB,
NCBP1, TGIF1, PARP14, B4GALNT1, FYTTD1, IQCE, RNF213, TRIP10, HEATR4, NDEL1, GNL2, AKIRIN1, SLAMF7, ARMCX5-GPRASP2, GALNT14, SLC22A5, TIMM10B, CAMKK2, PYCR3, YTHDF1, ZFYVE9, TSPAN7, PPP2R5E, SLFN11, NKX6-1,
POLR3F, HOXB5, ARPC2, ZNF638, DUSP14, COPRS, IFNAR1, ZNF469, NRAS, BCL2L1, RGMA, SATB1, NFS1, BFAR, RRAGB, TPRG1L, ZBED6, KLHL42, TUBA4A, NUP205, RPUSD4, ARMC6, BCAS2, ZFR, MFSD8,
EPC1, KANSL2, UROD, PPP1R1B, APRT, ITPRIPL1, BACH1, POLG, SNX33, UNC93B1, AGPAT3, TRIM38, CEP78, PAGR1, PFKFB3, ARID3A, UBE2E2, ERVK3-1, RNF135, ZNF652, MRPS35, FTSJ3, HACD3, CLCN5, CACNA1H,
RASSF5, PTER, RPL37A, PEBP1, GPR153, ABCB10, RIMBP2, ZFHX4, EPHA2, KCNJ2, SACK1D, MAOB, ZNF292, SUOX, VPS11, LEMD3, GCAT, TST, NCKAP1, OGFOD3, TOR1B, COMMD8, PPP2R5B, PLOD2, SEH1L,
AP4E1, GLG1, PLIN3, TSPAN17, RPTOR, PHF21A, TRIR, ZNF512B, ENSG00000285304, IL1A, ARHGEF39, ZC3H13, POLR2L, HMCN1, RABL3, SHC1, ADSL, CNNM4, SPATA6, TOMM22, SLC22A4, FADS1, PDCD2, IPO13, LSM14B,
TRIM4, STXBP3, OTUD3, LIMK1, KIFC1, TFDP1, SCAP, PDCD6IP, RIOK3, CD4, LMLN, CLPTM1L, PIP5K1C, TRIM71, SEMA4A, NCAPG2, VSIG10, UBR3, DCPS, NKD1, LY9, ZBTB1, CCDC117, DLG2, ABCG4,
KCTD3, ENSG00000173867, RELA, ARF1, LEPROTL1, CTDP1, SNRNP40, NNMT, MLLT3, SYNJ1, RAC1, SRP68, POLD2, KCTD10, ZNF655, FRY, KLHDC10, HOMER3, MTHFR, CTBP1, EDARADD, RAB3IP, ZYG11B, ARHGEF11, OTUD7A,
UBE2G1, NDUFA13, ABCF2, SUPT20H, APOL6, FBXL4, SDR42E1, MTOR, TRIQK, PTPN11, CASZ1, PDE3A, MAP7D1, IL17RA, FGF13, RAP2B, TGFBR3L, ATP5MK, POLR2E, HYOU1, MAST3, MAP3K4, REXO4, ARL5B, TXNL4A,
LGALS3BP, CKMT1B, RGL1, UTP6, NECTIN3, PTK7, HOXC13, TANK, DNAJC22, PRR5-ARHGAP8, PTBP2, RIMKLB, TM2D3, MAT2A, SHTN1, EXTL2, C6orf62, IFT80, FTO, MBP, HIP1, KLK6, PTK2B, MAPK7, ACO2,
CLN5, MELTF, ACTR10, PAXIP1, AGTPBP1, ZNF236, TMEM18, MST1, DOCK5, RAB35, PYROXD1, STARD7, NRXN2, RPLP0, GLDC, PCDHGA1, QTGAL, VWA5B2, LGI2, ZSWIM4, PANX2, LATS1, SQLE, ABCB6, TRAPPC9,
ANKS6, MAP7, PGRMC1, RSBN1L, CHPF, LIG4, MYSM1, MICU1, PPM1J, ZFYVE26, DIS3, H2AC12, URB2, METTL2B, PANK2, GPR107, CC2D1B, PDCD11, MTHFD1, AHCYL2, GOLGA8A, NCBP2AS2, CAD, STARD4, FLI1,
ZKSCAN1, RASSF1, MBOAT1, HLA-DMB, TRMT112, TELO2, CDC34, LHX4, SERPINB7, PYGL, PEAK1, RPL19, DERA, IRX4, SLC29A2, COA5, ASNS, ABHD17B, SMPDL3B, MIA2, GINS4, MAP3K10, PRTG, ZNF24, PMPCA,
HADHB, APOB, PDPK1, SHROOM2, RBAK, TRIM37, CCNT1, PCDH1, BIRC6, CRPPA, DOC2B, COG1, EIF1AD, CLASP2, CBY1, MAST1, MTUS1, MCF2L, ESYT1, POLR2M, PHF3, LMO4, AFF1, ZNF597, PIGU,
NR2C2AP, RAB11FIP4, MED26, INAFM1, NXN, POMT1, IP6K1, PHPT1, EFR3A, ARID3B, C19orf53, MAPK6, ESRRA, SLC61A1, SLC25A16, GORASP1, DENND11, ARL8A, MICOS10, VARS2, PCGF1, NSDHL, KAT6A, LOXL4, ZNF92,
METAP2, PITPNB, PKP3, ATP6V0B, IBTK, ARF4, CHTOP, NFATC4, AOC2, FOXD1, ADRB2, TMSB10, ATG5, PLCD1, EIF2B1, BOP1, BEND7, ENAH, DEK, CFH, REST, ABCA12, MGAM2, NFIB, PXN,
RAB3IL1, MT1E, DGCR8, NSUN3, UNC119B, ELP4, SIPA1L2, LTA4H, ZBTB43, CEP57, NR2F6, SNW1, ATP5MG, MCM8, SPMIP1, AASDHPPT, DAZAP1, SKIC2, LIF, PCDHB2, KLHL1, ZW10, ATP5F1B, KDM3B, YTHDC2,
KLHL5, ENSG00000173366, TGFBR1, PXMP4, RBFA, HECW2, HARS2, APTX, PEX13, PLA2R1, XTBD1, ZNF264, GPRC5B, WDR13, PTGES3, TMEM248, LRWD1, GPANK1, FAM163B, UTRN, CHID1, STOML2, ZNF804A, FAM120A, PDCD7,
SRBD1, TCP1, SH2D3C, SEC24C, SDHC, USP22, TMEM11, PARP4, POLA1, RGS16, RPS19, ARL2BP, APMAP, ZFHX3, FBXO33, PRSS22, POLR3C, TAGAP, PRIM2, MORC3, PPARA, PCNX2, RNF13, NSUN2, TRAPPC11,
SLC23A2, ANKIB1, USP15, AMDHD2, ANKRD30B, HMGN3, ATF7-NPFF, SPSB1, SEMA6B, SF3A1, ZBTB44, HDAC10, MARCHF9, CCDC88C, RNFT2, SFSWAP, ATP5MF-PTCD1, RNF169, GTPBP1, UBA52, EDEM1, YTHDF3, CNOT3, NAPRT, TKT,
IREB2, AGRN, SLC31A1, FOXK1, RABAC1, INAFM2, LRFN1, DDX46, PRKAR1B, DR1, MAP3K9, RBSN, MRPL28, MAPK8IP3, CBLL1, ASTE1, PRPF19, PLEKHA3, TMEM81, FLNC, MATCAP2, ZNF384, SLC9A6, CRKL, PDE8A,
KPNA5, IGSF9B, ZNF121, GNB1, RBM6, CCR5, TMEM237, ANKFY1, IPPK, ANK2, CRAMP1, SLC35B2, BAG3, PTOV1, BAZ2B, TAF4, GRHL2, GABARAP, PHF5A, FBXO30, RIOK2, RFLNB, SHQ1, CASP4, MACROD1,
SIKE1, HRAS, DNAH17, SLC25A42, CD248, BRWD3, ARIH1, RCOR3, BSN, PCDHAC2, SERTAD1, CDK11B, VPS13B, ADAM23, RAB18, XIAP, STYK1, CHST7, PALB2, PARK7, MAPRE1, CD2BP2, ODF2, PSMC1, COX18,
CD81, GDAP1L1, ATG4C, MKKS, GSKIP, SACK1B, TMEM267, MMACHC, CRACD, CYB561D1, PGK1, SGSH, GPBP1, TOMM6, TUBB4B, CMTR1, TOPORS, RCN2, AHNAK2, LIN52, IFFO1, IFT140, COPE, ATP10D, FAM117B,
MOSPD1, SOX7, FUBP1, TRIP12, CAMK2G, ATL3, TAF6L, DHX15, ACTN4, TBL1X, SCP2, GFRA1, RNF7, TMEM183A, BRD7, SRSF5, VAC14, CPSF7, PNMA1, HNRNPA1, WDR37, NRIP1, PDHB, HHEX, ARHGAP10,
TRIM56, MRFAP1, CDK17, MSL1, DSP, RAB2B, RAB4A, WBP2, SLC45A4, MAPK14, ADGRE5, MSL3, FKBP4, RAPGEF3, SLC20A2, CAPN1, NOP53, COL11A2, CSRNP2, LMNB1, BTN2A2, ZNF45, CHD6, BRI3BP, HERC1,
SUZ12, WASF3, NUP58, CSNK1A1, MYO10, SMAD3, UBE3A, HK2, ARRDC1, TCAF1, PTBP3, SMARCD3, FRMD6, PCDH9, EHMT1, CKMT1A, INPP5B, EHF, CCT4, CREG1, EMC9, ING4, SERPINB6, PELI1, BIN3,
GALNT3, HSPA8, EMD, BRINP3, MSH5, CCDC85A, SDC3, STXBP2, EIF2S3, MLLT10, PPP2CA, SDF4, DCAF6, RPS6KA6, DNAH1, NIPA2, CENPP, CHERP, SLC8A2, UBE2H, DNAJC14, B4GALT5, SMCO4, ARHGEF18, ELK4,
LYRM4, BMI1, ULBP1, DICER1, HAS3, BRK1, RPL27, TMEM126B, DECR1, DMXL2, GRSF1, PLSCR1, ACP2, POLR1E, ADGRB2, MCAT, NTSR1, ERF, ZNF449, TIMM13, WBP11, DHX34, SPEN, NAT14, SLMAP,
PSMB7, MYO9B, ESPL1, RAB3D, LTBP4, DTWD1, MRPL52, SCO1, EHD4, MYH14, TMEM214, SFPQ, PAK1IP1, UBE2A, WDCP, PRUNE1, APBA2, ANKRD44, NR6A1, MC1R, SRCIN1, SRRM3, ZSWIM6, BTN3A3, BAZ1A,
PLEC, UBTD2, EEF1AKMT4-ECE2, SH2B1, PANK1, NIBAN2, SF3B4, STK36, GTPBP10, NR2C1, PPP1R9A, PRDX2, TRIM11, SMG8, VPS13C, OAS3, SHOX2, SYDE2, U2AF1, PIGW, RABGAP1L, CASK, PICALM, TOR1AIP2, SAR1B,
LIMK2, GATA6, TNS3, AJAP1, GPR63, TLE3, TMED9, LUZP1, ELOA, TRANK1, DCPH1, DSC2, CCDC6, PTDSS1, TBX5, RAB34, PLCH1, HDAC4, YTHDF2, SH3GL2, MED9, TPRA1, P2RY2, HSPA9, EPC2,
APBB2, WDR54, ZNF704, CMTR2, FGL2, INO80, ADCY1, GMPPB, MTR, COX6A1, NAB1, ZNF202, NFKB2, MACROD2

Targets supported by HITS-CLIP, PAR-CLIP, RNA-Seq (111):
- CSRNP1 (cysteine and serine rich nuclear protein 1)
- SLC9A8 (solute carrier family 9 member A8)
- SPHK1 (sphingosine kinase 1)
- SUN2 (Sad1 and UNC84 domain containing 2)
- PRAG1 (PEAK1 related, kinase-activating pseudokinase 1)
- CERS2 (ceramide synthase 2)
- BMP2 (bone morphogenetic protein 2)
- GRAMD1B (GRAM domain containing 1B)
- MTDH (metadherin)
- CCN2 (cellular communication network factor 2)
- LIPG (lipase G, endothelial type)
- TRIM47 (tripartite motif containing 47)
- THBS1 (thrombospondin 1)
- IER3 (immediate early response 3)
- TNC (tenascin C)
- ANPEP (alanyl aminopeptidase, membrane)
- EGR1 (early growth response 1)
- FHL3 (four and a half LIM domains 3)
- GNPTAB (N-acetylglucosamine-1-phosphate transferase subunits alpha and beta)
- YWHAZ (tyrosine 3-monooxygenase/tryptophan 5-monooxygenase activation protein zeta)
